Therapeutic Target Database, clinical trial target

Drugs by highest clinical status
Phase 2: AEM-28 (modulator); CN-105 (agonist)
Phase 1/2: LX1001
Terminated: Apolipoprotein E (modulator)

Function: APOE is a core component of plasma lipoproteins and is involved in their production, conversion and clearance. Apoliproteins are amphipathic molecules that interact both with lipids of the lipoprotein particle core and the aqueous environment of the plasma. As such, APOE associates with chylomicrons, chylomicron remnants, very low density lipoproteins (VLDL) and intermediate density lipoproteins (IDL) but shows a preferential binding to high-density lipoproteins (HDL). It also binds a wide range of cellular receptors including the LDL receptor/LDLR, the LDL receptor-related proteins LRP1, LRP2 and LRP8 and the very low-density lipoprotein receptor/VLDLR that mediate the cellular uptake of the APOE-containing lipoprotein particles. Finally, APOE has also a heparin-binding activity and binds heparan-sulfate proteoglycans on the surface of cells, a property that supports the capture and the receptor-mediated uptake of APOE-containing lipoproteins by cells. A main function of APOE is to mediate lipoprotein clearance through the uptake of chylomicrons, VLDLs, and HDLs by hepatocytes. APOE is also involved in the biosynthesis by the liver of VLDLs as well as their uptake by peripheral tissues ensuring the delivery of triglycerides and energy storage in muscle, heart and adipose tissues. By participating to the lipoprotein-mediated distribution of lipids among tissues, APOE plays a critical role in plasma and tissues lipid homeostasis. APOE is also involved in two steps of reverse cholesterol transport, the HDLs-mediated transport of cholesterol from peripheral tissues to the liver, and thereby plays an important role in cholesterol homeostasis. First, it is functionally associated with ABCA1 in the biogenesis of HDLs in tissues. Second, it is enriched in circulating HDLs and mediates their uptake by hepatocytes. APOE also plays an important role in lipid transport in the central nervous system, regulating neuron survival and sprouting. APOE in also involved in innate and adaptive immune responses, controlling for instance the survival of myeloid-derived suppressor cells. APOE, may also play a role in transcription regulation through a receptor-dependent and cholesterol-independent mechanism, that activates MAP3K12 and a non-canonical MAPK signal transduction pathway that results in enhanced AP-1-mediated transcription of APP. APOE is an apolipoprotein, a protein associating with lipid particles, that mainly functions in lipoprotein-mediated lipid transport between organs via the plasma and interstitial fluids.
Class: Apolipoprotein
Synonyms: ApoE; Apo-E
Gene: APOE
Target: Apolipoprotein E (APOE)
